Organism: Homo sapiens
Source: Enrichr library PFOCR Pathways 2023
Set type: genes read from a pathway figure of a published paper
Resource: https://pfocr.wikipathways.org/

Genes (11):
- ACTG1 (actin gamma 1)
- EEF1A1 (eukaryotic translation elongation factor 1 alpha 1)
- IFNAR2 (interferon alpha and beta receptor subunit 2)
- IFNG (interferon gamma)
- IFNGR1 (interferon gamma receptor 1)
- IRF7 (interferon regulatory factor 7)
- IRF9 (interferon regulatory factor 9)
- ISG15 (ISG15 ubiquitin like modifier)
- STAT1 (signal transducer and activator of transcription 1)
- TSG101 (tumor susceptibility 101)
- TUBB (tubulin beta class I)

Set: PMC6160310 F1
Study: PMC6160310
